Gene set: hsa-miR-4325
Species: Homo sapiens
Database: Harmonizome dataset TargetScan Predicted Nonconserved microRNA Targets
Link: http://www.targetscan.org/cgi-bin/targetscan/vert_70/targetscan.cgi?mirg=hsa-miR-4325
Set type: microRNA
Association: target gene-microRNA associations predicted using nonconserved miRNA seed sequences
Measurement: association by computational motif search

Genes (226):
NCAPD3, PALM2AKAP2, FAAH2, ACTC1, ZSWIM7, IMP3, DCAF4L2, ACADL, TCP11, ZNF721, KLRF1, COL19A1, PDE6C, AADAT, CES5A, SLC5A7, NTRK2, ZNF804A, NCEH1, ZNF117, GTF2H1, CNTNAP3B, SVIP, SYPL1, RNF6,
RRM2B, CACNB4, MPZL2, TMPRSS11B, NUDT16, ZNF492, OSGIN2, MAP4, SYT11, SPEF2, ANTXR1, TMEM196, SCYL2, KPNA3, NUDT3, NCOA6, GTF2E2, ZNF813, ANKRD1, NPTX2, RBM41, NMUR1, RPS10-NUDT3, MRS2, ZNF85,
HABP4, WSB1, RAVER2, ANAPC13, SELL, PARD6G, ICOS, ABHD3, OSBPL3, IL22RA2, ACAA1, KCNJ6, RAB9B, PRC1, ZNF398, RIPOR2, GAR1, PCSK6, POLR1D, SUMO3, DIPK1A, XKR5, BCDIN3D, MBTPS2, DYNLT5,
FAM241A, CIAO1, BNIP3L, POLR3GL, WWP1, SLC30A7, HECTD1, RO60, ZNF100, MPEG1, COQ8A, PLAGL1, SOCS5, DBF4, NAPG, TRAPPC11, MAGEA11, NUPR1, CDIN1, TBX1, DNAJC21, NUP98, VTI1A, NMI, XG,
SRSF8, GNPDA1, GET1, KRT71, MPP4, NPTX1, MTRFR, MRAP, PEX5, PFKFB2, PTPRQ, ITCH, PXDNL, PRKN, ANKRD16, LYVE1, ZXDB, ZNF41, LRRC2, ZXDA, IL1R1, VENTX, TRAF1, KLRC2, NRXN3,
CD1D, PHF11, LGI2, PHC1, NOB1, PCTP, KLRC1, TMEM14C, SYN3, PDE7B, UBR3, KCNT2, NUDT10, KCND2, PPP3CC, EVL, DEFB127, CNGA3, CAPN7, AKAIN1, NHLRC3, CFAP47, GDPD1, MSL1, XKR9,
FMN1, TFPI, SERPINB9, TMEM14B, PTPRK, ANKRA2, NRCAM, ZNF430, AGK, RHOBTB1, ZNF431, NUP54, PML, BIRC5, PTGFR, KIAA0825, GATM, KCNB2, ZNF706, ANAPC16, SV2B, DAPK1, KIAA1143, LILRB1, TMC7,
FZD7, EML1, TXNDC16, CCDC93, HS6ST2, ZNF750, PPP1R12C, RAP2C, ZBTB35, GLCE, SLC44A3, LSM11, CLPTM1L, GALNT3, MRPS33, OR7A5, SPACA1, MGAT1, PBX3, BZW1, LSMEM1, KRT35, KCNN4, ZBTB38, BUB3,
C4orf46, DMPK, MRPS16, NECAB1, AP1G1, P2RY1, ADAMTS1, EXTL2, PIRT, DIAPH2, TPSB2, MYNN, PPP1R15B, CCR2, TLCD4, PTPN21, MSRA, ASCC1, TNIP3, NNT, RPS6KA5, TPSAB1, UTP25, CCDC141, TMEM53,
KRABD4
